uridine phosphorylase activity
Xenopus laevis, Gene Ontology annotations

Catalysis of the reaction: uridine + phosphate = uracil + alpha-D-ribose 1-phosphate.

Identifier: GO:0004850
Parent terms: is a pyrimidine-nucleoside phosphorylase activity
Aspect: molecular function
Evidence codes: IEA electronic annotation

Genes annotated directly (3):
- upp1.L (uridine phosphorylase 1 L homeolog): enables, IEA
- upp2.L (uridine phosphorylase 2 L homeolog): enables, IEA
- upp2.S (uridine phosphorylase 2 S homeolog): enables, IEA
